dTTP biosynthetic process
Nakaseomyces glabratus CBS 138, Gene Ontology annotations

The chemical reactions and pathways resulting in the formation of dTTP, deoxyribosylthymine triphosphate.

Identifier: GO:0006235
Synonyms: dTTP anabolism; dTTP biosynthesis; dTTP formation; dTTP synthesis
Parent terms: is a deoxyribonucleoside triphosphate biosynthetic process; is a pyrimidine deoxyribonucleoside triphosphate biosynthetic process; is a pyrimidine deoxyribonucleotide biosynthetic process; is a dTTP metabolic process
Aspect: biological process
Evidence codes: IEA electronic annotation

Genes annotated directly (1):
- CAGL0J03146g: acts upstream of or within, IEA
